Organism: Homo sapiens
Source: Gene Ontology annotations
Aspect: molecular function
Evidence codes: IEA electronic annotation; ISS sequence or structural similarity

Genes annotated directly (2):
- HSD11B1 (hydroxysteroid 11-beta dehydrogenase 1): enables, IEA
- HSD11B2 (hydroxysteroid 11-beta dehydrogenase 2): enables, ISS (has input 7beta-hydroxycholesterol; has output 7-ketocholesterol; part of positive regulation of smoothened signaling pathway); IEA

GO term: 7-beta-hydroxysteroid dehydrogenase (NADP+) activity
Catalysis of the reaction: a 7-beta-hydroxysteroid + NADP+ = a 7-oxosteroid + NADPH + H+.
Identifier: GO:0047022
Parent terms: is a steroid dehydrogenase activity, acting on the CH-OH group of donors, NAD or NADP as acceptor
